NONHSAG050781
Homo sapiens, miEAA, NPInter precursor

microRNAs (3):
hsa-mir-181d hsa-mir-320a hsa-mir-181c
